Organism: Danio rerio
Source: Gene Ontology annotations
Aspect: biological process
Evidence codes: IBA biological aspect of ancestor; IDA direct assay; IEA electronic annotation

Genes annotated directly (3):
- kcnh3: acts upstream of or within, IDA PMID:28443815 | involved in, IEA
- kcnmb3: involved in, IEA; IBA
- s100p (S100 calcium binding protein P): involved in, IEA; IBA

Genes annotated directly: involved in, IEA (97):
- abcc8 (ATP binding cassette subfamily C member 8)
- abcc8b (ATP binding cassette subfamily C member 8b)
- abcc9 (ATP binding cassette subfamily C member 9)
- atp1a3a (ATPase Na+/K+ transporting subunit alpha 3a)
- atp1b2a (ATPase Na+/K+ transporting subunit beta 2a)
- atp1b4 (ATPase Na+/K+ transporting family member beta 4)
- hcn1
- hcn2b
- hcn3
- hcn4
- hcn4l
- kcna10a
- kcna10b
- kcna1a
- kcna1b
- kcna2a
- kcna2b
- kcna3a
- kcna3b
- kcna4
- kcna5
- kcna7
- kcnab1a
- kcnab1b
- kcnab2a
- kcnab2b
- kcnb1
- kcnb2a
- kcnb2b
- kcnc1b
- kcnc3a
- kcnc3b
- kcnd1
- kcnd2
- kcnd3
- kcnf1b
- kcng2
- kcng3
- kcng4a
- kcng4b
- kcnh1a
- kcnh1b
- kcnh2a
- kcnh2b
- kcnh4b
- kcnh5b
- kcnh7a
- kcnh7b
- kcnh8
- kcnj10a
- kcnj10b
- kcnj12a
- kcnj12b
- kcnj14
- kcnj15
- kcnj16a
- kcnj19a
- kcnj19b
- kcnj1a.1
- kcnj1a.2
- kcnj1a.3
- kcnj1a.4
- kcnj1a.6
- kcnj20
- kcnj2b
- kcnj3a
- kcnj3b
- kcnj4
- kcnj5
- kcnj6
- kcnj9
- kcnk6
- kcnma1a
- kcnma1b
- kcnn1a
- kcnn1b
- kcnn2
- kcnn3
- kcnn4
- kcnq1.1
- kcnq1.2
- kcnq2a
- kcnq2b
- kcnq3
- kcnq4
- kcnq5a
- kcnq5b
- kcnt1a
- kcnt1b
- kcnt2a
- kcnt2b
- kcnv1
- kcnv2a
- kcnv2b
- si:ch73-334d15.4 (si:ch73-334d15.4)
- si:dkey-43k4.5 (si:dkey-43k4.5)
- si:rp71-39b20.4 (si:rp71-39b20.4)

Further genes annotated to more specific terms (51):
lrtm1, kcnk3b, slc12a7b, kcnk5a, lrrc52, lrtm2a, cngk, kcnk12, pkd2l1, slc24a2b, slc12a5b, tmem175, slc12a10.3, slc12a7a, lrrc38b, kcnk3a, slc12a2, slc24a3, slc24a4a, zgc:153039, letm1, snap25b, kcnk1b, slc12a9, kcnk2b,
snap25a, kcnk4a, kcnk9, lrrc38a, kcnk4b, kcnk15, slc17a6b, tmem38a, slc12a4, slc12a1, pkd2, abcb8, kcne4, slc24a4b, slc9d1, slc12a10.2, kcnk7, kcnk12l, slc12a8, slc24a1, slc17a6a, slc12a6, slc12a3, kcnk10b, kcnk20,
slc12a5a

GO term: potassium ion transport
The directed movement of potassium ions (K+) into, out of or within a cell, or between cells, by means of some agent such as a transporter or pore.
Identifier: GO:0006813
Synonyms: cellular potassium ion transport
Parent terms: is a metal ion transport
Child terms with annotated genes: potassium ion transmembrane transport (145)
